# mmu-miR-471-5p

Organism: Mus musculus
Source: RegNetwork

Targets (98):
- 4921524J17Rik (RIKEN cDNA 4921524J17 gene)
- 4930562F07Rik (RIKEN cDNA 4930562F07 gene)
- Anln (anillin, actin binding protein)
- Ar (androgen receptor)
- Arid4a (AT-rich interaction domain 4A)
- Arsj (arylsulfatase J)
- Atf7ip (activating transcription factor 7 interacting protein)
- Atp11a (ATPase, class VI, type 11A)
- Atp1a1 (ATPase, Na+/K+ transporting, alpha 1 polypeptide)
- Baz1a (bromodomain adjacent to zinc finger domain 1A)
- Baz2a (bromodomain adjacent to zinc finger domain, 2A)
- BC003331
- BC031353
- Bcap29 (B cell receptor associated protein 29)
- Bclaf1 (BCL2-associated transcription factor 1)
- Bkgd (beta-keto-L-gulonate decarboxylase)
- Ccser1 (coiled-coil serine rich 1)
- Clec14a (C-type lectin domain family 14, member a)
- Clta (clathrin light chain A)
- Cnpy2 (canopy FGF signaling regulator 2)
- Cxcl16 (C-X-C motif chemokine ligand 16)
- Cyp2a4 (cytochrome P450, family 2, subfamily a, polypeptide 4)
- Dbx1 (developing brain homeobox 1)
- Dnajc18 (DnaJ heat shock protein family (Hsp40) member C18)
- Dsc1 (desmocollin 1)
- Eif2b5 (eukaryotic translation initiation factor 2B, subunit 5 epsilon)
- Enpp4 (ectonucleotide pyrophosphatase/phosphodiesterase 4)
- Exoc8 (exocyst complex component 8)
- Fam114a2 (family with sequence similarity 114, member A2)
- Fam184a (family with sequence similarity 184, member A)
- Fbxo11 (F-box protein 11)
- Fcrla (Fc receptor-like A)
- Fndc8 (fibronectin type III domain containing 8)
- Fstl5 (follistatin-like 5)
- Gabrg2 (gamma-aminobutyric acid type A receptor, subunit gamma 2)
- Galnt3 (polypeptide N-acetylgalactosaminyltransferase 3)
- Gem (GTP binding protein overexpressed in skeletal muscle)
- Glrb (glycine receptor, beta subunit)
- Glrx3 (glutaredoxin 3)
- Gpr37 (G protein-coupled receptor 37)
- Helz (helicase with zinc finger domain)
- Hoxb5 (homeobox B5)
- Hoxb6 (homeobox B6)
- Il33 (interleukin 33)
- Itpripl2 (inositol 1,4,5-triphosphate receptor interacting protein-like 2)
- Kcna4 (potassium voltage-gated channel, shaker-related subfamily, member 4)
- Kcnj2 (potassium inwardly-rectifying channel, subfamily J, member 2)
- Kctd11 (potassium channel tetramerisation domain containing 11)
- Lonrf1 (LON peptidase N-terminal domain and ring finger 1)
- Lysmd2 (LysM, putative peptidoglycan-binding, domain containing 2)
- Map1b (microtubule-associated protein 1B)
- Map3k1 (mitogen-activated protein kinase kinase kinase 1)
- Mars2 (methionine-tRNA synthetase 2 (mitochondrial))
- Mief1 (mitochondrial elongation factor 1)
- Morf4l2 (mortality factor 4 like 2)
- Naa50 (N(alpha)-acetyltransferase 50, NatE catalytic subunit)
- Nek11 (NIMA (never in mitosis gene a)-related expressed kinase 11)
- Nfat5 (nuclear factor of activated T cells 5)
- Nrxn2 (neurexin II)
- Nsf (N-ethylmaleimide sensitive fusion protein)
- Otor (otoraplin)
- Paip1 (polyadenylate binding protein-interacting protein 1)
- Parpbp (PARP1 binding protein)
- Pcmt1 (protein-L-isoaspartate (D-aspartate) O-methyltransferase 1)
- Phldb1 (pleckstrin homology like domain, family B, member 1)
- Ppfia1 (protein tyrosine phosphatase, receptor type, f polypeptide (PTPRF), interacting protein (liprin), alpha 1)
- Ppp2r5c (protein phosphatase 2, regulatory subunit B', gamma)
- Psen1 (presenilin 1)
- Rab21 (RAB21, member RAS oncogene family)
- Rai14 (retinoic acid induced 14)
- Rassf8 (Ras association (RalGDS/AF-6) domain family (N-terminal) member 8)
- Rbfox1 (RNA binding protein, fox-1 homolog (C. elegans) 1)
- Rbm33 (RNA binding motif protein 33)
- Rbm7 (RNA binding motif protein 7)
- Rcc1 (regulator of chromosome condensation 1)
- Ror2 (receptor tyrosine kinase-like orphan receptor 2)
- Rragd (Ras-related GTP binding D)
- Samtor (S-adenosylmethionine sensor upstream of mTORC1)
- Schip1 (schwannomin interacting protein 1)
- Sdr9c7 (4short chain dehydrogenase/reductase family 9C, member 7)
- Septin11 (septin 11)
- Serpinb9g (serine (or cysteine) peptidase inhibitor, clade B, member 9g)
- Sfrp4 (secreted frizzled-related protein 4)
- Shprh (SNF2 histone linker PHD RING helicase)
- Sik1 (salt inducible kinase 1)
- Sis (sucrase isomaltase)
- Slc12a4 (solute carrier family 12, member 4)
- Slc30a7 (solute carrier family 30 (zinc transporter), member 7)
- Smarcc2 (SWI/SNF related BAF chromatin remodeling complex subunit C2)
- Srek1 (splicing regulatory glutamine/lysine-rich protein 1)
- Tln2 (talin 2)
- Tox3 (TOX high mobility group box family member 3)
- Tpm1 (tropomyosin 1, alpha)
- Tssk2 (testis-specific serine kinase 2)
- Ttc13 (tetratricopeptide repeat domain 13)
- Uhmk1 (U2AF homology motif (UHM) kinase 1)
- Ywhah (tyrosine 3-monooxygenase/tryptophan 5-monooxygenase activation protein, eta polypeptide)
- Zfp711 (zinc finger protein 711)
